ELF3 (human)
Homo sapiens, Enrichr library TRANSFAC and JASPAR PWMs

Set type: genes with a predicted binding motif of a transcription factor near the promoter
Resource: http://jaspar.genereg.net/html/DOWNLOAD/

Genes (1487):
MARCHF2, SEPTIN2, SEPTIN4, SEPTIN5, SEPTIN8, SEPTIN9, A4GNT, AADACL3, AADAT, ABCA2, ABCD1, ABCG5, ABHD6, ABI3, ACACA, ACAD10, ACADVL, ACAP2, ACE, ACKR1, ACOT13, ACOT7, ACP5, ACR, ACSL5,
ACTG2, ACTMAP, ACTN2, ACTR3C, ACTRT2, ACTRT3, ACVRL1, ADAMTS13, ADAMTS2, ADAMTS4, ADAMTS8, ADCY4, ADCY5, ADCYAP1R1, ADGRB1, ADGRB2, ADGRG3, ADGRG4, ADIRF, ADM, ADPRH, ADPRS, ADRA1D, ADSS2, AFF2,
AFF3, AGA, AGAP1, AGER, AGGF1, AGPAT2, AGPAT3, AGTRAP, AIDA, AIF1, AIF1L, AIFM3, AKAP4, AKIRIN1, AKT1, ALDH16A1, ALDH3B2, AMIGO2, AMMECR1, AMPD2, AMPD3, AMT, ANGPT4, ANGPTL4, ANKRD13B,
ANKRD2, ANO1, ANOS1, AOC2, AOC3, AP1G1, AP1G2, AP2A2, AP3B2, APBB3, APLN, APLNR, APOB, APOBEC2, APOBEC3D, AQP1, ARAP1, ARFIP2, ARFRP1, ARHGAP15, ARHGAP22, ARHGAP23, ARHGAP24, ARHGAP25, ARHGAP27,
ARHGAP40, ARHGAP9, ARHGEF1, ARHGEF10L, ARHGEF16, ARHGEF2, ARHGEF7, ARID5A, ARL6IP4, ARMC10, ARPP19, ARRB1, ARSL, ASAP1, ASAP2, ASB16-AS1, ASB2, ASB6, ASIP, ASPHD1, ASPHD2, ATG12, ATL3, ATP11A, ATP2A1,
ATP2B4, ATP5ME, ATP5MJ, ATP6V1C2, ATP6V1G3, ATRAID, ATXN7, AURKAIP1, AVPR2, B3GNT2, B3GNT3, B4GALT6, BABAM2, BAG4, BAIAP2, BAIAP3, BBIP1, BCAP29, BCR, BDH1, BDNF, BEND7, BEST3, BGN, BICDL2,
BIN1, BLCAP, BMP7, BPIFA1, BRAP, BRD7, BRICD5, BRINP2, BSN, BTBD1, BTBD10, BTBD19, BTBD9, C11orf21, C14orf180, C14ORF184, C15orf62, C19orf18, C1QTNF6, C2, C20orf141, C20orf203, C22orf31, C2CD2, C3AR1,
C4orf33, C6orf47, C8G, C8orf48, CABP7, CACFD1, CACHD1, CACNB2, CACNG5, CADM2, CALML4, CAMK2B, CAMKV, CAMTA2, CANX, CAP1, CAPN3, CAPN6, CAPSL, CARD19, CARD8, CARMIL2, CASP8, CAST, CATSPERE,
CATSPERG, CBLB, CBX1, CBX8, CCDC102B, CCDC137, CCDC159, CCDC28B, CCDC50, CCDC57, CCDC68, CCDC71, CCHCR1, CCL11, CCL2, CCL20, CCL27, CCNE1, CCNF, CCNO, CCNQ, CCR6, CCT8, CD207, CD248,
CD2BP2, CD40LG, CD59, CD63, CDC6, CDCA7, CDK11B, CDK2AP2, CDK9, CDYL, CEACAM1, CEACAM20, CEACAM21, CELF6, CENATAC, CEND1, CENPL, CENPM, CERKL, CERS6, CETP, CFAP45, CFAP57, CFAP90, CFLAR,
CGREF1, CHGA, CHRNA5, CIAO2A, CIMAP1B, CIMAP2, CIMIP1, CITED2, CIZ1, CKLF, CKM, CLCA2, CLDN14, CLDN19, CLDN7, CLEC10A, CLEC6A, CLK2, CLNK, CLPS, CLPSL1, CMIP, CMTM2, CMTM3, CMTM8,
CNFN, CNNM4, CNOT6, CNP, CNPPD1, CNPY1, CNPY2, COG8, COL15A1, COL18A1, COL9A2, COMMD6, COPB1, COPE, CORO2B, COX17, CPNE2, CPNE6, CPT2, CPXM2, CRADD, CRHR2, CRIP2, CRMP1, CRYBG1,
CSDE1, CSE1L, CSF2, CSF2RB, CSRP1, CST8, CTAG1A, CTAG1B, CTAG2, CTDNEP1, CTLA4, CTNNA3, CTNNAL1, CTRC, CTSH, CUEDC1, CX3CR1, CXCL2, CXCR2, CYB561D1, CYB5D2, CYFIP1, CYP21A2, CYP24A1, CYP2C18,
CYP4F22, CYTL1, DAB1, DAPP1, DAXX, DAZAP2, DAZL, DBNDD1, DBP, DCC, DCLK2, DCLK3, DCTN5, DDB2, DDHD1, DDR1, DDX3X, DDX51, DDX52, DDX6, DEF6, DEK, DENND2C, DENND3, DHRS13,
DHRS3, DHX34, DIXDC1, DLEC1, DLG4, DLGAP4, DMBT1, DMD, DMKN, DMRTA2, DMTN, DNAH9, DNAJB12, DNAJB8, DNAJC27, DNAJC5, DNASE2, DNASE2B, DNPH1, DOCK8, DOK3, DPAGT1, DPF1, DPH3, DPH5,
DPH7, DRC4, DRP2, DSCAM, DTX3, DUSP12, DUSP13B, DUSP15, DUSP19, DUSP3, DUSP8, DYNC1H1, DYNLL2, DYNLRB2, DYNLT1, E2F3, EBF1, ECE1, EDN2, EDNRB, EFCAB14, EFR3B, EHBP1L1, EIF2AK2, EIF3C,
EIF3E, EIF3J, EIF4E3, EIF4EBP3, ELF2, ELOB, ELP5, EML3, EMP2, ENC1, ENG, ENOX2, ENPEP, EPB41, EPHA1, EPHA2, EPHB1, EPHX2, EPN3, EPS8L1, EPS8L2, EPS8L3, ERAS, ERO1B, ESAM,
ESCO1, ESPN, ESYT1, EVI5L, EWSR1, EXOC3-AS1, EXOC3L1, EXTL2, F10, F2RL3, F9, FAAP20, FABP1, FABP5, FABP6, FAM110A, FAM111A, FAM162B, FAM178B, FAM186B, FAM209A, FAM217A, FAM241B, FAM25A, FAM50B,
FAM86C1P, FAM9B, FARSB, FASTKD2, FASTKD5, FBN3, FBXL13, FBXL14, FBXL6, FBXO36, FBXO44, FBXW11, FBXW12, FBXW5, FBXW9, FCER1G, FCGR3A, FCHSD1, FDX1, FERMT3, FES, FGF11, FGF17, FGF3, FGF4,
FGF8, FGF9, FGFR2, FGFR4, FHL1, FKBP5, FKBP8, FLT3LG, FLVCR2, FMO4, FNDC5, FOS, FOXJ1, FOXL1, FRMD1, FRYL, FRZB, FUS, FUT7, FXYD2, FZD4, FZD8, GABRR1, GADD45G, GALM,
GAREM1, GARIN1B, GAS1, GATA4, GEMIN7, GGT1, GGT5, GGTLC1, GHRH, GINM1, GIPC1, GJB2, GJB6, GJC2, GLP1R, GLRX, GLRX3, GMFB, GMIP, GNAI2, GOLGA3, GOLGA7B, GPC1, GPR137, GPR15LG,
GPR179, GPR35, GPR68, GPR78, GPX8, GRB7, GREB1, GRIK5, GRM6, GRM7, GSDMB, GSPT2, GSR, GSTM4, GTSE1, GUCA1A, GYPA, GYPB, GYPE, GZMM, H2AC16, H3-3A, H4C13, H4C14, H4C16,
HABP2, HAS3, HAUS7, HBA1, HCP5, HEMK2, HEPN1, HES3, HES5, HHATL, HK1, HMGA1, HMGA2, HNRNPH2, HOXA13, HOXA2, HOXC6, HPX, HS3ST3B1, HSD11B1L, HSD11B2, HSD17B2, HSP90AA1, HSPA2, ICA1,
IDH3G, IFITM2, IGF2, IGSF11, IGSF21, IGSF6, IL15, IL1R2, IL24, IL3, IL4R, IL5RA, ILDR1, INCA1, INF2, ING2, INHA, INPP1, INPP5F, INSYN2B, INTS11, INTS14, IP6K1, IP6K2, IPO4,
IQSEC1, IQSEC3, IQUB, IRAG1, IRF3, ISCU, ISOC2, ISY1, ITGA2B, ITGAD, ITGB2, ITIH1, ITPKB, ITPR1, ITPR3, ITSN2, JAK1, JUNB, JUND, KANK2, KBTBD8, KCNC3, KCND1, KCNE4, KCNJ4,
KCNK2, KCNK6, KCNK7, KCNMA1, KDELR3, KDM5C, KHDC1, KIAA0930, KIF26B, KIFC3, KIN, KIR2DL1, KIR2DS3, KIR2DS4, KISS1, KLC2, KLF10, KLHL23, KLHL4, KPNA4, KPRP, KRT10-AS1, KRT27, KRT7, KRT71,
KRT74, KRT85, KRTAP10-5, KRTAP10-6, KRTAP10-7, KRTAP5-8, KRTAP5-9, KRTAP7-1, KYAT3, LACTB2, LAD1, LAG3, LAMB3, LARP1B, LAT, LBP, LCE3E, LCE4A, LCE6A, LCN8, LDHA, LENG1, LEPROT, LFNG, LGALS12,
LGALS8, LHX8, LILRA6, LIMCH1, LIMD1, LIME1, LIMK1, LIN37, LINC00482, LINC02903, LIPH, LITAF, LLPH, LOC100130933, LOC100132288, LOC100288797, LOC285033, LOC389333, LOC401052, LOC441869, LOC55908, LPAR5, LRBA, LRFN2, LRFN4,
LRRC8D, LRRN4, LRRN4CL, LRSAM1, LSM12, LTA4H, LTAP1, LTB, LTB4R, LTB4R2, LTBP3, LY75, LY9, LYAR, LYPD2, LYPD6, M6PR, MAB21L4, MAD2L2, MADD, MAF1, MAFG, MAGED1, MAL, MALT1,
MAP3K1, MAP7, MAP9, MAPK10, MARK2, MARVELD1, MB, MBD3L3, MBD3L4, MBD3L5, MBNL3, MBP, MCM2, MCM3AP, MCTS1, MDK, MEAK7, METTL14, METTL27, METTL9, MFAP3, MFAP5, MFSD6, MGAT1, MGAT5B,
MGLL, MICAL2, MICALL2, MIDN, MIER2, MIF4GD, MKNK2, MLLT6, MLX, MMP16, MMP3, MOAP1, MOB2, MOB3C, MORN1, MPG, MPP2, MPPED1, MPPED2, MRAP2, MRE11, MRI1, MRM1, MROH6, MRPL12,
MRPS11, MSLN, MT2A, MTBP, MTCL2, MTHFS, MTMR12, MTMR2, MTUS2, MUC21, MUC22, MUC5B, MVP, MXD3, MXRA5, MYADM, MYBPH, MYEOV, MYG1, MYH1, MYH10, MYH11, MYL10, MYO1F, MYO7A,
MYOZ1, MYOZ2, MZB1, NAA38, NAB2, NADK, NAIF1, NANOS2, NARF, NAV2, NCAPH, NCAPH2, NCCRP1, NCF4, NCKIPSD, NCLN, NCR3, NCS1, NDST3, NDUFAF3, NDUFS2, NEK6, NELFB, NENF, NEURL1,
NEURL1B, NEURL2, NFASC, NHEJ1, NHLH1, NKG7, NLGN4X, NLRC3, NLRP3, NMU, NMUR2, NNAT, NOD2, NOLC1, NOS1, NOS3, NOX5, NPC1L1, NPC2, NPEPL1, NPHP3, NPHP4, NPTXR, NR2F6, NRXN2,
NSD2, NTNG1, NTNG2, NUDT14, NUP188, NUP210, NUSAP1, NWD1, NXF3, OAS1, OAS3, OBSCN, ODAD4, OLIG3, OPRD1, OR2H2, ORAI2, OSBPL5, OVGP1, OVOL2, OXLD1, OXR1, P2RY12, P2RY2, P2RY6,
P4HA3, PACSIN2, PAPPA2, PAPSS2, PAQR3, PARP16, PARVG, PAX1, PBX3, PCBP4, PCMTD2, PCNA, PCNT, PCNX2, PCOLCE, PCSK5, PCSK9, PDCD4, PDE1B, PDE2A, PDE4DIP, PDE6G, PDE8A, PDGFB, PDK1,
PDLIM2, PDLIM4, PDZD2, PDZK1, PDZK1IP1, PEAR1, PER1, PFKFB3, PGF, PGK1, PGM2, PHACTR3, PHETA1, PHF12, PHLDA2, PIGX, PIH1D1, PIK3R5, PILRB, PIP, PIP5KL1, PITPNC1, PITPNM1, PIWIL3, PKDCC,
PKIB, PKMYT1, PKN1, PLA1A, PLA2G4B, PLA2G4F, PLA2G5, PLA2G7, PLAC1, PLAU, PLCH2, PLD4, PLEC, PLEK2, PLEKHF1, PLEKHG4, PLEKHG4B, PLEKHN1, PLEKHS1, PLGRKT, PLOD2, PLPP5, PLPP7, PLS3, PLSCR4,
PLXNB2, PLXND1, PMF1, PMF1-BGLAP, PNCK, PNKD, PNPO, POLK, POLR2I, POLR3GL, POP4, POTEG, POTEH, POTEM, PPARGC1B, PPIE, PPP1R16A, PPP1R3D, PPP1R9A, PRB3, PRB4, PRDM1, PRDM2, PRF1, PRKAG2,
PRKAR1B, PRKN, PRKX, PRLR, PRND, PROC, PROX1, PRR14, PRR20A, PRR20B, PRR20C, PRR20D, PRR20E, PRR29, PRR34, PRSS1, PRSS50, PRSS55, PSAPL1, PSG6, PSMA4, PSMF1, PTGES, PTGIR, PTGS1,
PTH1R, PTK6, PTOV1, PTPN12, PTPN20, PTPRG, PUS1, PUS7L, PVR, PWWP2B, RAC2, RAD18, RAD54L2, RAI14, RALGAPB, RALY, RAMP2, RANBP1, RAP1GAP2, RASGEF1A, RASGRP2, RASIP1, RASL10A, RASSF1, RASSF10,
RBFOX1, RBMXL2, RBPMS, RCAN1, RCE1, RDX, RER1, RETREG1, RETREG2, REX1BD, RFPL3, RGMA, RGPD4, RGS1, RGS3, RGS5, RHOB, RHOC, RIC8A, RLIM, RND1, RNF128, RNF138, RNF169, RNF25,
RNPEP, RNPS1, RPL34, RPL35A, RPL38, RPL5, RPS6KA4, RTN2, RTN4, RTP3, S100A13, S100A3, S100A4, S100A9, S100B, S1PR3, SAMD13, SAPCD1, SATB1, SAXO6, SCAF4, SCAMP5, SCEL, SCFD1, SCMH1,
SCN2A, SCN4B, SCNN1A, SDC1, SDF2, SEC11C, SEC14L1, SEC14L3, SEC61A1, SELL, SEMA3F, SEMA4A, SEMG1, SENP7, SERPINA1, SERPINB13, SERPINB5, SERPINB7, SERTAD2, SEZ6, SF1, SFRP1, SFT2D2, SFTA3, SFTPC,
SGK1, SH2B3, SH2D3C, SH2D4B, SH3BGRL3, SH3BP1, SH3BP2, SHC1, SHC3, SHISAL2A, SHOC2, SIGIRR, SIGLEC10, SIGLEC9, SIM2, SIRPD, SIRPG, SKP1, SLAMF9, SLC10A1, SLC13A2, SLC15A3, SLC16A3, SLC17A2, SLC18A1,
SLC18A3, SLC19A1, SLC22A9, SLC24A4, SLC24A5, SLC25A10, SLC25A11, SLC25A20, SLC25A3, SLC25A48, SLC26A11, SLC27A3, SLC30A2, SLC30A7, SLC31A1, SLC33A2, SLC35C1, SLC37A2, SLC38A1, SLC38A4, SLC38A6, SLC39A4, SLC41A3, SLC44A3, SLC46A2,
SLC4A5, SLC5A1, SLC66A1LP, SLC66A2, SLC67A1, SLC7A3, SLCO3A1, SLFNL1, SMAD2, SMAD6, SMARCC2, SMARCD3, SMCO4, SMIM21, SMUG1, SNAP47, SNAPC5, SNN, SNRNP40, SNX1, SNX18, SNX19, SNX21, SNX22, SNX25,
SNX4, SON, SORBS1, SORBS3, SORCS1, SP110, SP140L, SPAG11A, SPAG9, SPI1, SPIN2B, SPINT2, SPN, SPNS3, SPPL2A, SPRN, SPRR1B, SPRR2A, SPRR2B, SPRR2E, SRGAP1, SRI, SRPK3, SRSF10, SSC5D,
SSH3, SSNA1, ST14, ST3GAL1, ST3GAL3, ST3GAL4, ST6GALNAC3, ST6GALNAC4, ST7L, STAB2, STARD8, STAT4, STAT5B, STBD1, STIMATE, STIMATE-MUSTN1, STK24, STK32A, STON1-GTF2A1L, STPG1, STRA13, STRN3, STX4, STXBP2, SUCNR1,
SULT1B1, SUMO2, SUMO4, SUN5, SUSD2, SUZ12, SYCE1, SYN2, SYNJ2BP, SYNJ2BP-COX16, SYS1, SYT2, SZT2, TACC2, TACR3, TADA3, TAF1A, TAF6L, TAP2, TARS1, TARS3, TBC1D25, TBC1D3H, TBC1D7, TBC1D8B,
TBCK, TCEA3, TCIM, TCIRG1, TCN2, TCOF1, TDP1, TDRD12, TEAD4, TEFM, TEP1, TEX10, TEX101, TEX2, TEX29, TEX9, TF, TFE3, TFF2, TFPI, TFPI2, TGFB1I1, TGFBI, TGIF2, TGM5,
THAP4, THPO, THRB, THSD4, THUMPD2, THY1, TIMD4, TIMM10, TIMP2, TINAGL1, TINF2, TIPE1, TLE5, TLX1, TM4SF5, TMBIM6, TMC4, TMC6, TMC8, TMEM120B, TMEM129, TMEM147, TMEM150C, TMEM156, TMEM161B,
TMEM171, TMEM203, TMEM204, TMEM212, TMEM217, TMEM223, TMEM240, TMEM40, TMEM44, TMEM50A, TMEM52, TMEM71, TMEM80, TMEM87B, TMEM9, TMEM92, TMEM95, TMPRSS2, TMPRSS5, TMUB1, TNFAIP2, TNFRSF10D, TNFRSF13B, TNFRSF13C, TNFRSF14,
TNFRSF25, TNFSF10, TNIK, TNN, TNPO3, TNS2, TNS4, TOGARAM2, TOP1MT, TOPAZ1, TP53, TP73, TPK1, TPM4, TPRKB, TPRX1, TPSAB1, TRABD, TRADD, TRAF2, TRAF5, TRAPPC14, TRAT1, TRERF1, TREX1,
TRIM11, TRIM14, TRIM36, TRIM38, TRIM4, TRIM63, TRIM73, TRIM74, TRIOBP, TRIP12, TRIP13, TRIP6, TRPA1, TRPC5, TRPC7, TRPT1, TRPV4, TSPAN11, TSPO2, TSSC4, TSSK1B, TST, TTC39A, TTLL3, TUB,
TUBA4A, TUBB3, TUBGCP4, TWF1, TXNDC2, TXNDC5, TYROBP, U2AF1L4, UBA1, UBE2A, UBOX5, UBQLN3, UBQLNL, UCKL1, UGGT1, UMOD, UMPS, UNC119, UNC5CL, UQCR10, URGCP, USP21, USP44, USP5, USP50,
USP51, USP6, USP6NL, USP9Y, UTP15, VAMP5, VAT1L, VAV2, VBP1, VDR, VEGFB, VENTX, VGF, VPS28, VPS45, VPS9D1, VWA5A, VWCE, WARS2, WDFY4, WDR13, WDR47, WDR83OS, WFDC2, WNK3,
WNT2B, WRAP53, XAB2, XAGE1B, XKR3, XKR8, XRRA1, YARS1, ZBED8L, ZBTB32, ZBTB39, ZBTB42, ZBTB7C, ZC4H2, ZFHX3, ZFPM1, ZFYVE26, ZG16B, ZKSCAN4, ZMAT1, ZMAT3, ZMAT5, ZMIZ2, ZMYND8, ZNF112,
ZNF136, ZNF14, ZNF185, ZNF195, ZNF230, ZNF319, ZNF326, ZNF345, ZNF385A, ZNF408, ZNF454, ZNF468, ZNF473, ZNF493, ZNF506, ZNF560, ZNF561, ZNF593, ZNF596, ZNF600, ZNF606, ZNF648, ZNF653, ZNF672, ZNF679,
ZNF682, ZNF688, ZNF747, ZNF765, ZNF768, ZNF792, ZNF83, ZNF830, ZNHIT3, ZNRF3, ZP1, ZSCAN31
